microRNA set: CENPBD1
Species: Homo sapiens
Database: miEAA, miRTarBase mature

microRNAs (24):
- hsa-miR-125a-3p
- hsa-miR-1307-3p
- hsa-miR-1915-3p
- hsa-miR-1976
- hsa-miR-340-3p
- hsa-miR-370-3p
- hsa-miR-378a-5p
- hsa-miR-3934-5p
- hsa-miR-4279
- hsa-miR-4454
- hsa-miR-4638-5p
- hsa-miR-4726-3p
- hsa-miR-498-5p
- hsa-miR-504-5p
- hsa-miR-5571-5p
- hsa-miR-6764-5p
- hsa-miR-6790-3p
- hsa-miR-6819-3p
- hsa-miR-6821-3p
- hsa-miR-6827-3p
- hsa-miR-6840-3p
- hsa-miR-6877-3p
- hsa-miR-6893-3p
- hsa-miR-764
